R2b macrophage, Kidney
Mus musculus, CellMarker 2.0

Papers: Tissue-Resident Macrophages Promote Renal Cystic Disease. Journal of the American Society of Nephrology : JASN 2019 (PMID 31337691)
Tissue: Kidney
Condition: normal

Marker genes (1):
- Mrc1 (mannose receptor, C type 1): experiment (PMID 31337691)
